Set: MP_ABNORMAL_FAT_CELL_MITOCHONDRIAL_MORPHOLOGY
Species: Mus musculus
Database: MSigDB 2026.2.Mm, Mammalian Phenotype Ontology
Description: any structural anomaly of the semiautonomous, self replicating organelles in fat cells
Exact source: MP:0014398

Members (6):
- Ctf1 (cardiotrophin 1)
- Esrra (estrogen related receptor, alpha)
- Mfn2 (mitofusin 2)
- Oma1 (OMA1 zinc metallopeptidase)
- Ppa1 (pyrophosphatase (inorganic) 1)
- Prkg1 (protein kinase, cGMP-dependent, type I)
